Organism: Bos taurus
Source: Gene Ontology annotations
Aspect: biological process
Evidence codes: IEA electronic annotation

Genes annotated directly (2):
- FOXE3 (forkhead box E3): involved in, IEA
- PRICKLE1 (prickle planar cell polarity protein 1): involved in, IEA

Further genes annotated to more specific terms (1):
- ANGPTL7 (angiopoietin like 7)

GO term: cornea development in camera-type eye
The progression of the cornea over time, from its formation to the mature structure. The cornea is the transparent structure that covers the anterior of the eye.
Identifier: GO:0061303
Parent terms: is a animal gross anatomical part developmental process; part of camera-type eye development
Child terms with annotated genes: avascular cornea development in camera-type eye (1)
